Organism: Homo sapiens
Source: MSigDB 2026.2.Hs, GO cellular component

Members (27):
- ASCC3 (activating signal cointegrator 1 complex subunit 3)
- BRCA1 (BRCA1 DNA repair associated)
- ATP23 (ATP23 metallopeptidase and ATP synthase assembly factor homolog)
- FIGNL1 (fidgetin like 1)
- FANCI (FA complementation group I)
- PALB2 (partner and localizer of BRCA2)
- PRKDC (protein kinase, DNA-activated, catalytic subunit)
- FANCD2 (FA complementation group D2)
- ASCC1 (activating signal cointegrator 1 complex subunit 1)
- MSH5 (mutS homolog 5)
- FIRRM (FIGNL1 interacting regulator of recombination and mitosis)
- PAXX (PAXX non-homologous end joining factor)
- LIG4 (DNA ligase 4)
- MSH4 (mutS homolog 4)
- DCLRE1C (DNA cross-link repair 1C)
- ASCC2 (activating signal cointegrator 1 complex subunit 2)
- TP53BP1 (tumor protein p53 binding protein 1)
- PHF21A (PHD finger protein 21A)
- ATM (ATM serine/threonine kinase)
- CYREN (cell cycle regulator of NHEJ)
- XRCC5 (X-ray repair cross complementing 5)
- BRCA2 (BRCA2 DNA repair associated)
- KDM1A (lysine demethylase 1A)
- XRCC4 (X-ray repair cross complementing 4)
- NHEJ1 (non-homologous end joining factor 1)
- RCOR1 (REST corepressor 1)
- XRCC6 (X-ray repair cross complementing 6)

Gene set: GOCC_DNA_REPAIR_COMPLEX
DNA repair complex
Exact source: GO:1990391
